STAG3L3 (Homo sapiens): relations recorded in curated interaction databases

STAG3L3 interacts with APEX1 (BioGRID) [PMID 28986522]; PLEKHG3 (BioGRID) [PMID 33961781]; PPP1R9A (BioGRID) [PMID 33961781].